Organism: Candidozyma auris
Source: Gene Ontology annotations
Aspect: biological process
Evidence codes: IEA electronic annotation

Genes annotated directly: acts upstream of or within, IEA (4):
B9J08_001900, B9J08_002337, B9J08_003197, B9J08_004392

Further genes annotated to more specific terms (9):
B9J08_002431, B9J08_003243, B9J08_004068, B9J08_004371, B9J08_003335, B9J08_002455, B9J08_002996, B9J08_004240, B9J08_004948

GO term: multivesicular body sorting pathway
A vesicle-mediated transport process in which transmembrane proteins are ubiquitylated to facilitate their entry into luminal vesicles of multivesicular bodies (MVBs); upon subsequent fusion of MVBs with lysosomes or vacuoles, the cargo proteins are degraded.
Identifier: GO:0071985
Parent terms: is a vesicle-mediated transport
Child terms with annotated genes: endosome transport via multivesicular body sorting pathway (11)
